mitotic spindle
Homo sapiens, Harmonizome dataset GO Cellular Component Annotations 2025

A spindle that forms as part of mitosis. Mitotic and meiotic spindles contain distinctive complements of proteins associated with microtubules. (Gene Ontology, GO_0072686)

Link: http://amigo.geneontology.org/amigo/term/GO:0072686
Set type: cellular component
Association: gene-cellular component associations from curated gene annotations
Measurement: association by literature curation

Genes (156):
AAAS, ADRB2, AGBL5, ALPK3, ANAPC7, ARHGAP6, ATAT1, AURKA, CCDC117, CCSAP, CD180, CDC14A, CDC14C, CDC16, CDC27, CDC42, CDC6, CDC7, CDK1, CENPE, CEP295, CKAP2, CKAP2L, CKAP5, CLASP1,
CLASP2, CLTC, CUL3, CXCR2, DCDC1, DCTN1, DIAPH1, DLGAP5, DNAAF5, DNALI1, DPYSL2, DR1, DYNLL1, DZIP1L, ECT2, EFHC1, EML1, EML2, EML3, EML4, EPB41, ESPL1, FAM161A, FLCN, GMNN,
GOLGA2, GPX2, HAUS1, HAUS2, HAUS3, HAUS4, HAUS5, HAUS6, HAUS7, HAUS8, HDAC3, HECW2, HEPACAM2, HNF4G, HNRNPU, IFT43, IFT88, IKBKG, KAT14, KAT2A, KAT2B, KATNAL1, KATNBL1, KIF11, KIF18A,
KIF18B, KIF20A, KIF22, KIF23, KIF2A, KIFC1, KLHL22, KMT5B, KNSTRN, LIMK2, LSM14A, MAD1L1, MAD2L1, MAP1S, MAP4, MAP9, MAPK1, MAPRE1, MBIP, MYF6, NCAPG, NCOR1, NEDD9, NGRN, NIN,
NUDC, NUDCD2, NUMA1, NUP62, NUSAP1, ODAM, PHLPP2, PKHD1, PKP4, PRKD2, PTPN7, PYCR3, RACGAP1, RMDN2, RPS3, RTRAF, SACK1D, SGF29, SIRT2, SKA1, SKA3, SLC34A1, SPAG5, SPESP1, SPOUT1,
TACC3, TADA2A, TADA3, TAF1D, TBCK, TBL1X, TBL1XR1, TFDP2, TMEM9, TPPP, TPR, TPX2, TRAPPC14, TRAT1, TUBB, TUBB2A, TUBB2B, TUBB3, TUBB4A, TUBB4B, TUBB6, TUBB8, TUBB8B, TUBG1, USP44,
WAPL, WDR5, WNK1, YEATS2, ZNF367, ZZZ3
